Organism: Mus musculus
Source: Rat Genome Database disease ontology annotations
Further genes annotated only to more specific terms: 4381
Evidence codes: IAGP association of genotype and phenotype; ISO sequence orthology

Genes annotated directly (69):
- Ebp (EBP cholestenol delta-isomerase): ISO from ClinVar PMID:10391219
- Efemp1 (epidermal growth factor-containing fibulin-like extracellular matrix protein 1): ISO from ClinVar PMID:22031286
- Flna (filamin, alpha): ISO from ClinVar PMID:18414213
- Mfap5 (microfibrillar associated protein 5): ISO from ClinVar PMID:25741868
- Acta2 (actin alpha 2, smooth muscle, aorta): ISO from ClinVar PMID:15138499
- Hspg2 (perlecan (heparan sulfate proteoglycan 2)): ISO from ClinVar PMID:16927315; ISO from ClinVar PMID:25741868
- Alpl (alkaline phosphatase, liver/bone/kidney): ISO from ClinVar PMID:25741868
- Tgfbr3 (transforming growth factor, beta receptor III): ISO from ClinVar PMID:25741868
- Wdr35 (WD repeat domain 35): ISO from ClinVar PMID:25741868
- Slc39a13 (solute carrier family 39 (metal ion transporter), member 13): ISO from CTD PMID:18985159; ISO from ClinVar PMID:25741868
- Snrpa1 (small nuclear ribonucleoprotein polypeptide A'): ISO PMID:2968364
- Col1a2 (collagen, type I, alpha 2): ISO from ClinVar PMID:11007540
- Nsdhl (NAD(P) dependent steroid dehydrogenase-like): ISO from ClinVar PMID:25741868
- Tgfbr2 (transforming growth factor, beta receptor II): ISO from ClinVar PMID:15235604
- Pmepa1 (prostate transmembrane protein, androgen induced 1): ISO from ClinVar PMID:25741868
- Col3a1 (collagen, type III, alpha 1): ISO from ClinVar PMID:22001912
- Ift43 (intraflagellar transport 43): ISO from ClinVar PMID:16199547
- Fbn2 (fibrillin 2): ISO from ClinVar PMID:16835936
- Ntm (neurotrimin): ISO from ClinVar PMID:25741868
- Matn3 (matrilin 3): ISO from ClinVar PMID:25741868
- Snrpa (small nuclear ribonucleoprotein polypeptide A): ISO PMID:2968364
- Fbn1 (fibrillin 1): ISO from ClinVar PMID:10229672
- Slc26a2 (solute carrier family 26 (sulfate transporter), member 2): ISO from ClinVar PMID:10465113
- Mylk (myosin, light polypeptide kinase): ISO from ClinVar PMID:25741868
- n-TUtca2 (nuclear encoded tRNA selenocysteine 2 (anticodon TCA)): IAGP from MouseDO
- Lbr (lamin B receptor): ISO from ClinVar PMID:25741868
- Tpsab1 (tryptase alpha/beta 1): ISO from CTD PMID:27749843
- Tgfb2 (transforming growth factor, beta 2): ISO from ClinVar PMID:25741868
- Slc35d1 (solute carrier family 35 (UDP-glucuronic acid/UDP-N-acetylgalactosamine dual transporter), member D1): ISO from ClinVar PMID:25741868
- Sox9 (SRY (sex determining region Y)-box 9): ISO from ClinVar PMID:15806394
- Trpv4 (transient receptor potential cation channel, subfamily V, member 4): ISO from ClinVar PMID:22419508
- Snrpd1 (small nuclear ribonucleoprotein D1): ISO PMID:2477448
- Prkg1 (protein kinase, cGMP-dependent, type I): ISO from ClinVar PMID:25741868
- Tnfrsf11b (tumor necrosis factor receptor superfamily, member 11b (osteoprotegerin)): ISO from ClinVar PMID:25741868
- Rhox10 (reproductive homeobox 10): ISO from ClinVar PMID:25659810
- Col11a2 (collagen, type XI, alpha 2): ISO from ClinVar PMID:15922184
- Nkx3-2 (NK3 homeobox 2): ISO from ClinVar PMID:25741868
- Col2a1 (collagen, type II, alpha 1): ISO from ClinVar PMID:12205109
- Ttc21b (tetratricopeptide repeat domain 21B): ISO from ClinVar PMID:18414213
- Flnb (filamin, beta): ISO from ClinVar PMID:14991055; ISO from ClinVar PMID:25741868
- Tgfbr1 (transforming growth factor, beta receptor I): ISO from ClinVar PMID:25741868
- Trip11 (thyroid hormone receptor interactor 11): ISO from ClinVar PMID:25741868
- Ift122 (intraflagellar transport 122): ISO from ClinVar PMID:25741868
- Col1a1 (collagen, type I, alpha 1): ISO from ClinVar PMID:16879195
- Myh11 (myosin, heavy polypeptide 11, smooth muscle): ISO from ClinVar PMID:25741868
- Nek1 (NIMA (never in mitosis gene a)-related expressed kinase 1): ISO from ClinVar PMID:25741868
- Fgfr3 (fibroblast growth factor receptor 3): ISO from ClinVar PMID:10
- Col9a1 (collagen, type IX, alpha 1): ISO from ClinVar PMID:11308397
- Col5a2 (collagen, type V, alpha 2): ISO from ClinVar PMID:17576681
- Ddr2 (discoidin domain receptor family, member 2): ISO from ClinVar PMID:25741868
- Snrpb2 (U2 small nuclear ribonucleoprotein B): ISO PMID:2968364
- Wnt1 (WNT family member 1): ISO from ClinVar PMID:25741868
- Notch1 (notch 1): ISO from ClinVar PMID:15472075
- Dym (dymeclin): ISO from ClinVar PMID:25741868
- Comp (cartilage oligomeric matrix protein): ISO from ClinVar PMID:17576681
- Col5a1 (collagen, type V, alpha 1): ISO from ClinVar PMID:10796876
- Col11a1 (collagen, type XI, alpha 1): ISO from ClinVar PMID:15922184
- Pex7 (peroxisomal biogenesis factor 7): ISO from ClinVar PMID:25741868
- Eif2ak3 (eukaryotic translation initiation factor 2 alpha kinase 3): ISO from ClinVar PMID:25741868
- Pth1r (parathyroid hormone 1 receptor): ISO from ClinVar PMID:25741868
- Wdr19 (WD repeat domain 19): ISO from ClinVar PMID:17576681
- Ltf (lactotransferrin): ISO PMID:8296641
- Cbs (cystathionine beta-synthase): ISO from ClinVar PMID:21957013
- Lifr (LIF receptor alpha): ISO from ClinVar PMID:25741868
- Col9a3 (collagen, type IX, alpha 3): ISO from ClinVar PMID:11565064
- Col9a2 (collagen, type IX, alpha 2): ISO from ClinVar PMID:11565064
- Wnk4 (WNK lysine deficient protein kinase 4): ISO from ClinVar PMID:25741868
- Smad3 (SMAD family member 3): ISO from ClinVar PMID:25741868
- Snrpc (U1 small nuclear ribonucleoprotein C): ISO PMID:2968364

Disease: connective tissue disease
A musculoskeletal system disease that affects tissues such as skin, tendons, and cartilage.
Identifier: DOID:65
Synonyms: connective tissue diseases; connective tissue disorder; disorder of connective tissue
Parent terms: is a musculoskeletal system disease; is a Skin and Connective Tissue Diseases
Child terms with annotated genes: cutaneous lupus erythematosus (14); arterial tortuosity syndrome (5); autoimmune disease of skin and connective tissue (211); BCARD syndrome (1); arterial tortuosity-bone fragility syndrome (1); bone disease (3946); Stickler syndrome (11); congenital vertical talus (13); hyaline fibromatosis syndrome (2); dermatomyositis (41); Osteopoikilosis (2); cartilage disease (510); fibrodysplasia ossificans progressiva (3); ochronosis (1); rheumatic disease (761); synovitis (9); pseudoxanthoma elasticum (11); bursitis (2); interstitial lung disease (443); mucinoses (26); cutis laxa (46); cellulitis (21); Noonan syndrome (42); dental pulp disease (10); lipodystrophy (53); bullous skin disease (108); collagen disease (273); Peyronie's disease (2); Marden-Walker Syndrome (1); Connective Tissue Neoplasms (2021); VISS syndrome (1); Anetoderma (2); systemic lupus erythematosus (211); homocystinuria (20); fasciitis (1)
